Organism: Mus musculus
Source: Alliance of Genome Resources curated wild-type expression
Aspect: anatomical structure

Genes expressed here (2):
- Dmp1 (dentin matrix protein 1): (TS28, knock-in reporter) PMID:37036533
- Fgf23 (fibroblast growth factor 23): (TS28, immunohistochemistry) PMID:28794403

Structure: compact bone
Identifier: EMAPA:35250
Parent terms: is a bone tissue
